Lung V2 (HLCA)-ann Level 4-CD4 T Cells
Homo sapiens, Enrichr library Azimuth 2023

Set type: marker genes of a cell type
Resource: https://azimuth.hubmapconsortium.org/

Genes (9):
- IL7R (interleukin 7 receptor)
- KLRB1 (killer cell lectin like receptor B1)
- TRAC (T cell receptor alpha constant)
- CD2 (CD2 molecule)
- LTB (lymphotoxin beta)
- CD3E (CD3 epsilon subunit of T-cell receptor complex)
- CXCR4 (C-X-C motif chemokine receptor 4)
- CD3D (CD3 delta subunit of T-cell receptor complex)
- IL32 (interleukin 32)
